FENOLDOPAM
Homo sapiens, Probes & Drugs

Targets (32):
- DRD4 (dopamine receptor D4): agonist; biochemical pActivity 6.5
- KDM4E (lysine demethylase 4E): biochemical pActivity 5.52
- POLB (DNA polymerase beta): biochemical pActivity 4.65
- ADRA2A (adrenoceptor alpha 2A): antagonist; biochemical pActivity 6.88
- DRD3 (dopamine receptor D3): biochemical pActivity 6.02
- ADRA1B (adrenoceptor alpha 1B): biochemical pActivity 6.06
- ADORA2B (adenosine A2b receptor): biochemical pActivity 7.45
- HTR1A (5-hydroxytryptamine receptor 1A): biochemical pActivity 6.36
- HTR2B (5-hydroxytryptamine receptor 2B): cellular pActivity 6.61
- PMP22 (peripheral myelin protein 22): biochemical pActivity 4.07
- ADRA2C (adrenoceptor alpha 2C): antagonist
- SLC6A2 (solute carrier family 6 member 2): biochemical pActivity 5.32
- SLC6A4 (solute carrier family 6 member 4): biochemical pActivity 6.48
- TAAR1 (trace amine associated receptor 1): cellular pActivity 5.33
- KDM1A (lysine demethylase 1A): biochemical pActivity 6.05
- ADRA1D (adrenoceptor alpha 1D): biochemical pActivity 6.06
- ADRA2B (adrenoceptor alpha 2B): antagonist; biochemical pActivity 7.04
- GLA (galactosidase alpha): biochemical pActivity 4.95
- BLM (BLM RecQ like helicase): biochemical pActivity 4.45
- RAD52 (RAD52 DNA repair protein): biochemical pActivity 4.66
- MAPT (microtubule associated protein tau): biochemical pActivity 7.6
- RECQL (RecQ like helicase): biochemical pActivity 4.58
- OPRM1 (opioid receptor mu 1): biochemical pActivity 5.31
- FFP: biochemical pActivity 4.4
- DRD5 (dopamine receptor D5): agonist; biochemical pActivity 6.96
- SLC6A3 (solute carrier family 6 member 3): biochemical pActivity 5.12
- ADRA1A (adrenoceptor alpha 1A): biochemical pActivity 6.06
- FTL (ferritin light chain): biochemical pActivity 4.75
- DRD2 (dopamine receptor D2): biochemical pActivity 5.76; cellular pActivity 5.64
- ALDH1A1 (aldehyde dehydrogenase 1 family member A1): biochemical pActivity 5.35
- GFER (growth factor, augmenter of liver regeneration): biochemical pActivity 5.86
- DRD1 (dopamine receptor D1): agonist; biochemical pActivity 7.2; cellular pActivity 8.05; drug target
